Organism: Mus musculus
Source: TFLink, small-scale evidence

Targets (16):
- Slc2a3 (solute carrier family 2 (facilitated glucose transporter), member 3): inferred by curator [TRRUST]; PMID 23493374, 29087512
- Aff1 (AF4/FMR2 family, member 1): inferred by curator [TRRUST]; PMID 29087512, 18989361
- Irak1 (interleukin-1 receptor-associated kinase 1): inferred by curator [TRRUST]; PMID 29087512, 18989361
- Fkbp5 (FK506 binding protein 5): chromatin immunoprecipitation assay, inferred by curator [GTRD, TRRUST]; PMID 29087512, 27924024, 18989361
- Igfbp3 (insulin-like growth factor binding protein 3): inferred by curator [TRRUST]; PMID 29087512, 17278996
- Per2 (period circadian clock 2): inferred by curator [TRRUST]; PMID 29087512, 21118894
- S100a9 (S100 calcium binding protein A9 (calgranulin B)): inferred by curator [TRRUST]; PMID 29087512, 18989361
- Mobp (myelin-associated oligodendrocytic basic protein): chromatin immunoprecipitation assay, inferred by curator [GTRD, TRRUST]; PMID 29087512, 27924024, 18989361
- Fxyd1 (FXYD domain-containing ion transport regulator 1): chromatin immunoprecipitation assay, inferred by curator [GTRD, TRRUST]; PMID 21394759, 29087512, 27924024
- Per1 (period circadian clock 1): inferred by curator [TRRUST]; PMID 29087512, 21118894
- Oprm1 (opioid receptor, mu 1): chromatin immunoprecipitation assay, inferred by curator [GTRD, TRRUST]; PMID 20385708, 29087512, 27924024
- Eya2 (EYA transcriptional coactivator and phosphatase 2): chromatin immunoprecipitation assay, inferred by curator [GTRD, TRRUST]; PMID 29087512, 27924024, 18989361
- Dlk1 (delta like non-canonical Notch ligand 1): inferred by curator [TRRUST]; PMID 29087512, 18989361
- Prodh (proline dehydrogenase): chromatin immunoprecipitation assay, inferred by curator [GTRD, TRRUST]; PMID 29087512, 27924024, 18989361
- Ddc (dopa decarboxylase): chromatin immunoprecipitation assay, inferred by curator [GTRD, TRRUST]; PMID 29087512, 27924024, 18989361
- Plagl1 (pleiomorphic adenoma gene-like 1): inferred by curator [TRRUST]; chromatin immunoprecipitation assay, inferred by curator [GTRD, TRRUST]; PMID 29087512, 18989361, 27924024; chromatin immunoprecipitation assay, inferred by curator [GTRD, TRRUST]; PMID 29087512, 27924024, 18989361

Transcription factor: Mecp2 (methyl CpG binding protein 2)
